# 2-iminobutanoate deaminase activity

Organism: Mus musculus
Source: Gene Ontology annotations
Aspect: molecular function
Evidence codes: IEA electronic annotation; ISO sequence orthology; ISS sequence or structural similarity

Catalysis of the reaction: 2-iminobutanoate + H2O = 2-oxobutanoate + NH4+.

Genes annotated directly (1):
- Rida (reactive intermediate imine deaminase A homolog): enables, ISS; IEA; ISO

Identifier: GO:0120242
Parent terms: is a 2-iminobutanoate/2-iminopropanoate deaminase activity
